# pathways

Organism: Homo sapiens
Source: Harmonizome dataset GeneRIF Biological Term Annotations
Set type: biological term
Association: gene-biological term associations from literature-supported statements describing functions of genes
Measurement: association by literature curation

Genes (2224):
ABAT, ABCA1, ABCA4, ABCB1, ABCC4, ABCD1, ABCE1, ABCG2, ABL1, ABL2, ACACB, ACAD9, ACADS, ACAP1, ACAT1, ACD, ACE, ACKR1, ACKR3, ACLY, ACOT13, ACSL4, ACTR2, ACTR3, ACVR1B,
ACVR1C, ACVRL1, ADA, ADAM10, ADAM15, ADAM17, ADAM28, ADAMTS4, ADAMTS9, ADCY6, ADCY8, ADCYAP1, ADCYAP1R1, ADD1, ADGRA1, ADGRB1, ADGRG6, ADIPOQ, ADIPOR1, ADIPOR2, ADK, ADM2, ADORA2A, ADORA2B, ADPRS,
ADRA1A, ADRB1, ADRB2, ADRB3, AGAP2, AGER, AGT, AGTR1, AGTR2, AHR, AHSG, AICDA, AIFM1, AKAP1, AKAP12, AKR1B1, AKR1B10, AKT1, AKT1S1, AKT2, AKT3, ALAS1, ALB, ALCAM, ALDH1A3,
ALDH2, ALDH3A2, ALDH7A1, ALG2, ALK, ALOX12, ALOX12B, ALOX15, ALOX5, ALPL, AMER1, AMFR, ANGPT1, ANGPT2, ANGPTL2, ANGPTL4, ANK2, ANKHD1, ANKK1, ANKRD17, ANKRD2, ANPEP, ANXA1, ANXA2, ANXA5,
AP3D1, APAF1, APBA1, APBA2, APBA3, APC, APCS, APEX1, APLN, APLNR, APOA1, APOA2, APOB, APOBEC3G, APOBR, APOC2, APOD, APOE, APOH, APOM, APP, APPL1, AQP3, AQP4, AQP9,
AR, ARAP3, ARF1, ARF3, ARF4, ARF6, ARFGEF1, ARFGEF2, ARHGAP18, ARHGDIB, ARHGEF17, ARHGEF25, ARL11, ARL6IP5, ARNT, ARRB1, ARRB2, ASAP1, ASAP2, ASB10, ASF1A, ASF1B, ASZ1, ATF1, ATF2,
ATF3, ATF4, ATF6, ATG7, ATM, ATMIN, ATP13A2, ATP1B2, ATP2B2, ATP2B4, ATP6AP2, ATR, ATXN1, ATXN2, ATXN3, ATXN8OS, AURKA, AURKB, AUTS2, AVPR1A, AXL, AZGP1, AZI2, BACE1, BACH1,
BACH2, BAD, BAG1, BAK1, BANP, BAX, BBC3, BCAR1, BCAR3, BCHE, BCL10, BCL2, BCL2L1, BCL2L10, BCL2L11, BCL3, BCL6, BCR, BDKRB1, BDKRB2, BDNF, BECN1, BGLAP, BGN, BHLHE40,
BID, BIRC2, BIRC3, BIRC5, BIRC6, BLM, BLOC1S1, BMI1, BMP2, BMP3, BMP4, BMP6, BMP7, BMPR2, BMX, BNIP3, BNIPL, BPI, BPIFB1, BRAF, BRCA1, BRCA2, BRD2, BRD4, BRD7,
BRIP1, BRS3, BRWD3, BSG, BST2, BTF3, BTG2, BTK, BTRC, BUB1, C1QA, C1QBP, C1QC, C1QTNF3, C5, C5AR2, CA2, CA9, CABLES2, CACNA1A, CACNA1C, CACNA1D, CACNA1F, CACNA1G, CACNA1H,
CACUL1, CADM1, CALCOCO2, CALM1, CALR, CAMK1D, CAMK2A, CAMK2D, CAMK2G, CAMKK1, CAMKK2, CAMP, CAPN1, CAPN2, CARD6, CARD8, CARHSP1, CASP1, CASP10, CASP12, CASP3, CASP7, CASP8, CASP9, CASR,
CAV1, CBL, CBLB, CBR3, CBS, CBX7, CCAR2, CCDC134, CCDC6, CCHCR1, CCK, CCL15, CCL19, CCL2, CCL20, CCL21, CCL27, CCL28, CCL3, CCL5, CCN1, CCN2, CCN3, CCN5, CCNA1,
CCNA2, CCNB1, CCND1, CCND2, CCNE1, CCNG1, CCNG2, CCNK, CCR1, CCR3, CCR5, CCR6, CCR7, CCR8, CD14, CD151, CD19, CD1A, CD1B, CD209, CD226, CD244, CD247, CD274, CD28,
CD300LB, CD36, CD3G, CD4, CD40, CD40LG, CD44, CD46, CD47, CD48, CD55, CD59, CD69, CD7, CD74, CD82, CD86, CD9, CD93, CD99, CDC25A, CDC25C, CDC37, CDC42, CDC6,
CDCA7L, CDH1, CDH13, CDH2, CDK1, CDK11B, CDK2, CDK2AP1, CDK4, CDK5, CDK5R1, CDK6, CDK9, CDKAL1, CDKL5, CDKN1A, CDKN1B, CDKN2A, CDKN2B, CDKN2B-AS1, CDON, CDT1, CDX2, CEACAM1, CEACAM6,
CEBPA, CEBPB, CEBPD, CEBPG, CEMIP, CENPF, CEP55, CERS1, CERS6, CFLAR, CFTR, CGA, CGB3, CHEK1, CHEK2, CHERP, CHI3L1, CHKA, CHRM1, CHRM2, CHRM3, CHRNA7, CHUK, CIB1, CIDEA,
CIDEB, CIDEC, CIITA, CIP2A, CKAP4, CKS1B, CLCN3, CLDN18, CLDN4, CLEC10A, CLEC2D, CLEC7A, CLN3, CLOCK, CLTC, CMTM2, CMTM8, CNKSR1, CNR1, CNR2, CNTF, COL1A1, COL1A2, COL2A1, COL3A1,
COMT, COPE, COPS5, CPE, CPNE1, CPOX, CPT1C, CR1, CR2, CREB1, CREB3L3, CREBBP, CREG1, CRH, CRHR1, CRIPTO, CRK, CRKL, CRLF2, CRP, CRTC2, CRYAA, CRYBA1, CSF1, CSF1R,
CSF2, CSF3, CSK, CSNK1E, CSNK2A1, CSPG4, CSPG5, CSTA, CTBP1, CTCF, CTDSPL, CTLA4, CTNNB1, CTNNBIP1, CTNND1, CTSB, CTSD, CTSK, CTSS, CTTN, CX3CL1, CXCL1, CXCL10, CXCL12, CXCL5,
CXCL8, CXCR3, CXCR4, CXCR5, CYB5A, CYBA, CYBB, CYLD, CYP11A1, CYP17A1, CYP19A1, CYP1A1, CYP1A2, CYP1B1, CYP27B1, CYP2A13, CYP2A6, CYP2B6, CYP2E1, CYP2J2, CYP3A4, CYP4F11, CYP51A1, DAB2, DAB2IP,
DAPK1, DAPK3, DAPP1, DAZAP1, DCC, DCLK1, DCN, DCX, DDIT3, DDR1, DDT, DDX5, DDX6, DEFA1, DEFA3, DEFB1, DEFB103A, DEFB103B, DEFB4A, DESI2, DGKA, DGKB, DHH, DHODH, DHX15,
DIABLO, DICER1, DIO2, DIRAS3, DISC1, DIXDC1, DKK1, DKK2, DKK3, DLC1, DLL4, DMBT1, DMD, DNAJA3, DNAJC15, DNM1, DNM2, DNMBP, DNMT1, DOCK2, DOK1, DPP4, DPP9, DPY30, DRD1,
DRD2, DRD4, DST, DUSP1, DUSP10, DUSP16, DUSP3, DUSP4, DUSP5, DUSP6, DUX4L1, DVL2, DVL3, DYM, DYNLL1, DYNLRB1, DYRK1A, E2F1, E2F4, E2F7, EDARADD, EDN1, EDNRA, EDNRB, EEA1,
EEF2, EEF2K, EFEMP1, EFNA1, EFNA3, EFNA4, EFNA5, EFNB2, EGF, EGFR, EGLN1, EGR1, EGR2, EGR3, EHD3, EHMT2, EID1, EIF1AX, EIF2A, EIF2AK2, EIF2AK3, EIF2AK4, EIF2S1, EIF4E, EIF4EBP1,
EIF4G1, ELANE, ELAVL1, ELF3, ELK1, ELK3, ELMO2, ELN, ELOVL6, ELP1, EMD, EME1, EMSY, EN1, ENDOG, ENG, ENHO, ENPP2, EP300, EP400, EPAS1, EPCAM, EPHA2, EPHA3, EPHB2,
EPHB6, EPM2A, EPO, ERAP1, ERBB2, ERBB3, ERBB4, ERCC1, ERCC2, ERCC3, ERCC6, ERCC8, EREG, ERG, ERN1, ERO1B, ERRFI1, ESR1, ESR2, ESRRA, ESRRB, ESRRG, ETS1, ETV6, EXO1,
EZH2, EZR, F10, F12, F2, F2R, F2RL1, F3, F7, F8, FAAH, FABP4, FABP7, FADD, FADS2, FAF2, FANCM, FAS, FASLG, FAU, FBLIM1, FBN3, FBXW7, FCAMR, FCER1A,
FCER2, FCGR2A, FCGR2B, FCGR3B, FCGRT, FDX1, FGF10, FGF19, FGF2, FGF23, FGF7, FGF9, FGFBP1, FGFR1, FGFR2, FGFR3, FGFR4, FHIT, FHL1, FIZ1, FKBP10, FLCN, FLG, FLI1, FLII,
FLNA, FLOT1, FLT1, FLT3, FLT3LG, FLT4, FMR1, FN1, FNIP1, FOS, FOXA1, FOXA2, FOXF1, FOXM1, FOXN1, FOXO1, FOXO3, FOXP1, FOXP2, FOXP3, FPR1, FPR2, FRS2, FRZB, FSCN1,
FSHB, FSHR, FSTL3, FUS, FUT1, FUT4, FYN, FZD1, FZD6, FZD7, GAB1, GABPA, GADD45A, GADD45G, GAPDH, GATA1, GATA2, GATA4, GATA6, GBA1, GBF1, GCG, GCH1, GCLC, GCM1,
GDF15, GDF2, GDF5, GDF9, GDNF, GEN1, GFAP, GH1, GHR, GHRL, GIT2, GJA1, GLA, GLI1, GLP1R, GLP2R, GLUD1, GLUL, GMIP, GNA12, GNA13, GNA14, GNAI1, GNAI2, GNAQ,
GNAS, GNL3, GNLY, GNMT, GNRH1, GNRHR, GOLM1, GP6, GPBAR1, GPC1, GPER1, GPR132, GPR68, GRB10, GRB14, GRB2, GRB7, GREM1, GRIK2, GRIN2B, GRK3, GRM2, GRM3, GRM4, GRPR,
GSK3A, GSK3B, GSTM1, GSTO1, GSTP1, GSTT1, GZMB, H1-2, HABP2, HACD3, HAMP, HAS1, HAS2, HAVCR2, HBEGF, HBG1, HCAR2, HCAR3, HCRTR2, HDAC1, HDAC2, HDAC3, HDAC4, HES1, HES5,
HES6, HGF, HIF1A, HIPK2, HLA-C, HLA-DRB4, HLA-G, HLF, HMGB1, HMMR, HMOX1, HNF1A, HNF4A, HNRNPD, HNRNPK, HNRNPUL1, HOXA1, HOXA10, HOXB13, HOXB7, HPGD, HPN, HPSE, HRAS, HRH1,
HRH2, HSD17B2, HSF1, HSP90AA1, HSP90AB1, HSP90B1, HSPA1A, HSPA5, HSPA8, HSPA9, HSPB1, HSPB2, HSPE1, HSPG2, HTR1A, HTR2C, HTR4, HTRA1, HTRA2, HTT, HYAL1, HYOU1, IAPP, ICAM1, ICOS,
ICOSLG, ID1, ID3, ID4, IDH1, IDO1, IER3, IFI27, IFIH1, IFIT3, IFNA1, IFNA2, IFNAR1, IFNB1, IFNG, IFNGR2, IFNL1, IFNL3, IFNW1, IFT140, IFT25, IGF1, IGF1R, IGF2, IGF2BP1,
IGF2BP2, IGF2BP3, IGF2R, IGFBP2, IGFBP3, IGFBP5, IGFBP6, IGFBP7, IHH, IKBKB, IKBKE, IKBKG, IKZF1, IKZF2, IKZF3, IL10, IL11, IL12A, IL12B, IL12RB1, IL13, IL13RA2, IL15, IL17A, IL17RA,
IL17RC, IL18, IL18R1, IL1A, IL1B, IL1R1, IL1R2, IL1RAP, IL1RN, IL2, IL20, IL21, IL22, IL22RA1, IL23A, IL24, IL25, IL27, IL2RB, IL2RG, IL32, IL33, IL33R, IL34, IL4,
IL4R, IL5, IL6, IL6R, IL6ST, IL7, IL7R, IL9, ILK, ILRUN, ING1, ING2, INHBA, INPP5D, INPPL1, INS, INSR, IPMK, IPO4, IPO5, IQGAP1, IRAK1, IRAK4, IRF1, IRF3,
IRF4, IRF5, IRF7, IRF8, IRS1, IRS2, ISG15, ITCH, ITGA1, ITGA2, ITGA2B, ITGA3, ITGA4, ITGA5, ITGA6, ITGA7, ITGA9, ITGAL, ITGAV, ITGB1, ITGB1BP2, ITGB2, ITGB3, ITGB4, ITGB5,
ITGB7, ITGB8, ITK, ITPKB, ITPR1, ITPR2, JAG1, JAK1, JAK2, JAK3, JMJD6, JUN, KAT2B, KAT5, KAT7, KAT8, KCNH2, KCNJ2, KCNJ3, KCNJ5, KCNJ6, KCNJ9, KCNK2, KCNN3, KCNN4,
KCNQ1, KDELR1, KDM1A, KDM4A, KDR, KEAP1, KIAA0319, KIAA0513, KIDINS220, KIF1B, KIR2DL4, KISS1, KIT, KITLG, KLF4, KLF6, KLK1, KLK10, KLK11, KLK3, KLK4, KLRK1, KMT2A, KPNA2, KRAS,
KRT35, LAG3, LAMA1, LAMA5, LAMB1, LAMB2, LAMC1, LAMP1, LAMP3, LAMTOR3, LARS1, LAT2, LATS1, LATS2, LCK, LCN2, LCP2, LEF1, LEP, LEPR, LETM1, LGALS1, LGALS3, LGALS7, LGALS8,
LGALS9, LGR5, LHB, LIF, LIG1, LIG3, LIG4, LILRB4, LIMK2, LIMS1, LIN28B, LINC00312, LMNA, LOC643387, LOX, LOXL2, LPAR1, LPAR2, LPAR3, LRAT, LRP1, LRP12, LRP2, LRP4, LRP6,
LRRC32, LRRC4, LRRC4C, LRRK2, LTA, LTB, LTBR, LUM, LY96, LYN, MAF, MAFA, MAL, MALT1, MAOA, MAP1LC3B, MAP2K1, MAP2K2, MAP2K3, MAP2K4, MAP2K6, MAP3K1, MAP3K10, MAP3K11, MAP3K14,
MAP3K20, MAP3K3, MAP3K4, MAP3K5, MAP3K7, MAP3K8, MAP4K4, MAPK1, MAPK12, MAPK14, MAPK3, MAPK7, MAPK8, MAPK9, MAPT, MARCHF8, MARK2, MAS1, MAT2A, MAVS, MBL2, MC1R, MC3R, MC4R, MCF2,
MCHR1, MCL1, MCM10, MCM2, MCM3, MCM7, MCPH1, MCU, MDC1, MDFIC, MDM2, MDM4, MECOM, MECP2, MED1, MED28, MEF2A, MEF2C, MEF2D, MEG3, MELTF, MEN1, MERTK, MET, MFAP5,
MGMT, MGP, MICA, MICALL1, MIF, MIR100, MIR101-1, MIR101-2, MIR107, MIR122, MIR1228, MIR126, MIR130A, MIR133A1, MIR133B, MIR135B, MIR141, MIR142, MIR143, MIR145, MIR150, MIR155, MIR155HG, MIR17HG, MIR181B1,
MIR190A, MIR198, MIR199A2, MIR200A, MIR200B, MIR200C, MIR204, MIR21, MIR210, MIR214, MIR217, MIR218-1, MIR219A2, MIR223, MIR24-1, MIR26A1, MIR29A, MIR29B1, MIR29C, MIR301A, MIR302A, MIR31, MIR330, MIR335, MIR33A,
MIR33B, MIR34A, MIR34B, MIR373, MIR378A, MIR3940, MIR429, MIR484, MIR520C, MIR548D1, MIR548D2, MIR601, MIR618, MIR642A, MIR657, MIR7-1, MIR7-2, MIR7-3, MIR99A, MIRLET7A1, MITF, MKI67, MKLN1, MKNK1, MLH1,
MLLT3, MLXIP, MLXIPL, MME, MMP1, MMP11, MMP13, MMP14, MMP2, MMP3, MMP7, MMP9, MPL, MPO, MPP1, MPZ, MR1, MRPL41, MSH2, MST1, MST1R, MSTN, MTA1, MTBP, MTDH,
MTHFR, MTMR6, MTNR1A, MTOR, MUC1, MUC2, MUC4, MUC5AC, MUS81, MUTYH, MVK, MVP, MXD1, MXI1, MYB, MYBL2, MYBPC3, MYC, MYCBP, MYCN, MYD88, MYH10, MYH9, MYL1, MYL9,
MYO6, MYOC, MYSM1, NAA10, NAAA, NAMPT, NAPRT, NBN, NCF1C, NCF2, NCK1, NCOA3, NCOA4, NCOA6, NCSTN, NDFIP1, NDFIP2, NDN, NDRG1, NDUFC2, NEDD4L, NEDD8, NEK6, NEK8, NELFB,
NEO1, NEWENTRY, NF1, NF2, NFATC1, NFATC2, NFE2L2, NFIC, NFKB1, NFKB2, NFKBIA, NGF, NGFR, NHERF1, NHLRC1, NISCH, NIT1, NKX2-1, NKX2-2, NKX2-5, NKX2-8, NKX3-1, NLRC4, NLRC5, NLRP3,
NLRP7, NMD3, NME1, NME2, NNMT, NOD1, NOD2, NODAL, NOG, NOL3, NOS2, NOS3, NOTCH1, NOTCH2, NOTCH3, NOTCH4, NOX1, NOX3, NOX4, NPAS3, NPC1L1, NPFFR2, NPM1, NPPA, NPR3,
NPSR1, NPY, NR0B2, NR1H2, NR1H3, NR1H4, NR1I2, NR1I3, NR2E1, NR3C1, NR3C2, NR4A1, NR4A2, NR4A3, NRAS, NRG1, NRL, NRP1, NTN1, NTRK1, NTRK2, NTRK3, NTS, NUAK1, NUCB2,
NUCLEOLIN, NUDC, NUDCD1, NUP62, NXF1, NXN, OGG1, OLFM4, OLR1, OPA1, OPRD1, OPRK1, OPRM1, OPTN, ORAI1, ORAI2, ORAI3, OSM, OSR1, OSTF1, OTUB1, OXTR, P2RX1, P2RX7, P2RY1,
P2RY11, P2RY12, P2RY2, PAFAH1B1, PAG1, PAK1, PAK4, PALB2, PANX1, PARD3, PARG, PARK7, PARP1, PAWR, PAX2, PAX3, PAX4, PAX5, PAX8, PCBP1, PCDHA@, PCDHB@, PCDHG@, PCLO, PCSK9,
PDCD1, PDCD1LG2, PDCD4, PDCD6, PDE3A, PDE4A, PDGFA, PDGFB, PDGFD, PDGFRB, PDK4, PDPK1, PDSS2, PDYN, PEBP1, PECAM1, PELP1, PF4, PFKFB4, PFN1, PGAM5, PGF, PGR, PGRMC1, PHB1,
PHEX, PHLPP1, PHOX2B, PI4K2A, PICALM, PID1, PIK3C2A, PIK3CA, PIK3CB, PIK3CD, PIK3CG, PIK3R1, PIK3R5, PIK3R6, PIM1, PIN1, PINK1, PINX1, PITPNM3, PITX2, PIWIL2, PKD1, PKM, PKP2, PLA1A,
PLA2G2A, PLA2G4A, PLA2G7, PLAT, PLAU, PLAUR, PLCB1, PLCD1, PLCE1, PLCG1, PLCG2, PLD1, PLD2, PLEKHO1, PLG, PLIN3, PLK1, PLK3, PLPP5, PLTP, PLXNA1, PLXNB1, PMAIP1, PMEL, PML,
PNKP, PNMT, PNPLA2, PNPLA3, PNPLA8, PNPT1, POLB, POLD4, POLH, POLK, POLL, POLQ, POLR3B, POMC, PON1, PORCN, POSTN, POT1, POU1F1, PPARA, PPARD, PPARG, PPARGC1A, PPARGC1B, PPIA,
PPM1B, PPM1D, PPP1CA, PPP1R1B, PPP1R3A, PPP2CA, PPP2R2A, PPP5C, PPRC1, PRAME, PRDX2, PRDX6, PREX1, PRF1, PRKAA1, PRKAB1, PRKACA, PRKAG2, PRKAR1A, PRKAR2B, PRKCA, PRKCB, PRKCD, PRKCE, PRKCG,
PRKCH, PRKCQ, PRKCZ, PRKD1, PRKD3, PRKDC, PRKG1, PRKN, PRL, PRLR, PRMT1, PRNP, PROC, PROCR, PROK1, PROK2, PROKR1, PROKR2, PROM1, PRTN3, PSAP, PSD4, PSEN1, PSIP1, PSMD10,
PSMD4, PSTPIP1, PTAFR, PTBP1, PTEN, PTGER1, PTGER2, PTGER4, PTGFR, PTGIR, PTGIS, PTGS1, PTGS2, PTH, PTH1R, PTHLH, PTK2, PTK2B, PTK6, PTP4A3, PTPA, PTPN1, PTPN11, PTPN2, PTPN6,
PTPRB, PTPRC, PTPRE, PTPRF, PTPRK, PTRH2, PTX3, PXN, PYCARD, RAB11A, RAB1B, RAB22A, RAB27A, RAB31, RAB3GAP1, RAB4A, RAB6A, RAC1, RAC2, RACK1, RAD23A, RAD51, RAD9B, RAF1, RALA,
RALB, RALBP1, RALGDS, RAN, RANBP2, RANBP3, RANBP9, RAP1A, RAPGEF3, RAPGEF4, RARA, RARB, RARG, RARRES1, RARRES2, RASAL1, RASGRP4, RASSF2, RASSF3, RASSF6, RB1, RBBP6, RBBP8, RBL2, RBM17,
RBP4, RBPJ, RBX1, RCAN1, RECK, REL, RELA, RELB, RELN, REM1, RET, RETN, RETNLB, RFFL, RFX1, RFX5, RGCC, RGN, RGS16, RGS18, RGS2, RGS5, RHOA, RHOB, RHOC,
RHOU, RICTOR, RIGI, RIN2, RINT1, RIOX2, RIPK1, RIPK2, RIT1, RNASEL, RND3, RNF10, RNF11, RNF139, RNF2, RNF34, RNF8, RNH1, RNLS, ROBO1, ROCK1, ROCK2, ROR2, RORB, RPA1,
RPL5, RPS6, RPS6KA3, RPS6KA5, RPS6KB1, RPTOR, RRAS2, RTN1, RTN3, RTN4, RUNX1, RUNX1T1, RUNX2, RUNX3, RWDD3, RXFP3, RXRA, RYR1, S100A12, S100A2, S100A4, S100A6, S100A8, S100A9, S100B,
S100P, S1PR1, S1PR2, S1PR3, S1PR5, SAA1, SAT1, SATB1, SBNO2, SCAMP3, SCARB1, SCD, SCD5, SCN1A, SCNN1A, SCNN1B, SCNN1D, SCNN1G, SCO2, SCRIB, SCYL2, SDC1, SDC2, SDC4, SDCBP,
SDHB, SEC63, SEL1L, SELE, SELENBP1, SELENOH, SELP, SEMA3A, SENP2, SERPINA1, SERPINB2, SERPINE1, SERPINF1, SERPING1, SERPINH1, SERPINI1, SET, SFN, SFRP1, SFTPB, SFTPC, SGK1, SH2B3, SH2D1A, SH3GL2,
SH3KBP1, SHBG, SHC1, SHH, SHISA5, SHOX, SIAH1, SIAH2, SIGLEC9, SIGMAR1, SIRT1, SIRT2, SIRT3, SIRT6, SIRT7, SIX3, SKI, SKP2, SLAMF1, SLC12A4, SLC16A2, SLC17A8, SLC19A3, SLC22A5, SLC22A7,
SLC25A11, SLC25A5, SLC25A6, SLC27A2, SLC2A1, SLC2A4, SLC30A1, SLC38A2, SLC39A1, SLC39A4, SLC40A1, SLC4A1, SLC51B, SLC5A5, SLC5A6, SLC6A3, SLC6A4, SLC7A11, SLC7A5, SLC7A6, SLC8A1, SLC9A1, SLC9A3, SLC9A5, SLCO1A2,
SLCO1B3, SLIT2, SLURP1, SLX1A, SLX4, SMAD1, SMAD2, SMAD3, SMAD4, SMAD7, SMARCA4, SMARCAL1, SMARCB1, SMARCD3, SMARCE1, SMO, SMURF2, SNAI1, SNCA, SNCG, SNF8, SNRPE, SNX1, SNX18, SNX3,
SNX9, SOAT1, SOCS1, SOCS3, SOCS7, SOD1, SOD2, SORBS1, SORD, SORT1, SOS1, SOST, SOSTDC1, SOX1, SOX17, SOX2, SOX4, SOX9, SP1, SP3, SPAST, SPDEF, SPHK1, SPHKAP, SPN,
SPP1, SPPL3, SPRED1, SPRED2, SPRED3, SPRN, SPRR3, SPRY2, SPTAN1, SQSTM1, SRC, SRCAP, SREBF1, SREBF2, SRGN, SRI, SRPK1, SRPX2, SRY, SSTR2, ST13, ST3GAL3, ST7, STAB1, STAR,
STAT1, STAT3, STAT5A, STAT5B, STAT6, STAU1, STC1, STC2, STING1, STIP1, STK11, STK16, STK39, STRAP, STRN, STX2, SUFU, SUGT1, SULF1, SULF2, SULT2B1, SUMO1, SUMO2, SUSD4, SYK,
SYNRG, SYT13, SYVN1, TAB1, TAB2, TAB3, TAC1, TACR1, TACR2, TAF6, TAMALIN, TANK, TAOK2, TAP1, TARBP2, TARDBP, TAS1R3, TAX1BP1, TBK1, TBL2, TBX21, TBXA2R, TBXAS1, TCF21, TCF25,
TCF3, TCF4, TCF7, TCF7L2, TDP2, TEK, TERF1, TERF2, TERF2IP, TERT, TFAM, TFAP2C, TFF1, TFG, TFPI2, TGFA, TGFB1, TGFB2, TGFB3, TGFBI, TGFBR1, TGFBR2, TGFBR3, TGIF1, TGM2,
THADA, THAP1, THBD, THBS1, THBS2, THPO, THRB, TIAM1, TICAM1, TICRR, TIGAR, TIMP1, TINF2, TIRAP, TJP1, TLE1, TLK1, TLK2, TLN1, TLR1, TLR10, TLR2, TLR3, TLR4, TLR5,
TLR6, TLR7, TLR8, TLR9, TMBIM6, TMC8, TMEM8B, TMEM9, TMTC1, TMTC2, TNC, TNF, TNFAIP3, TNFAIP8, TNFRSF10A, TNFRSF10B, TNFRSF11A, TNFRSF11B, TNFRSF12A, TNFRSF13B, TNFRSF13C, TNFRSF14, TNFRSF19, TNFRSF1A, TNFRSF1B,
TNFRSF21, TNFRSF25, TNFRSF6B, TNFRSF8, TNFSF10, TNFSF11, TNFSF12, TNFSF13, TNFSF13B, TNFSF14, TNFSF15, TNFSF9, TNIP1, TNN, TNPO1, TOB1, TOLLIP, TOM1L1, TOP1, TOP2A, TOPBP1, TOR1A, TP53, TP53BP1, TP53BP2,
TP63, TP73, TPH2, TRA2B, TRAF1, TRAF2, TRAF3, TRAF3IP2, TRAF4, TRAF6, TRAF7, TRAP1, TRAT1, TREM1, TREM2, TRIB1, TRIB2, TRIB3, TRIM28, TRIM32, TRIM39-RPP21, TRIM4, TRIM59, TRIO, TRIP6,
TRPC1, TRPC3, TRPC5, TRPC6, TRPM2, TRPM4, TRPM7, TRPM8, TRPV1, TRPV4, TSC1, TSC2, TSG101, TSHR, TSLP, TTC1, TTK, TTN, TTR, TUBB3, TWF1, TWIST1, TXN, TXN2, TXNDC17,
TXNIP, TXNRD1, TYK2, TYMP, TYMS, TYR, UBA2, UBA6, UBA7, UBASH3A, UBB, UBC, UBD, UBE2I, UBE2N, UBE3A, UBIAD1, UBR4, UBXN2A, UCHL1, UCP2, UCP3, UGT2B10, UHRF1, ULBP1,
ULBP2, ULBP3, UPF1, USF2, USP4, USP9X, UTS2, VAMP3, VAMP7, VAV1, VAV2, VAV3, VCAM1, VCAN, VCP, VDR, VEGFA, VEGFB, VEGFC, VENTX, VGLL3, VGLL4, VHL, VIM, VIP,
VKORC1, VKORC1L1, VRK1, VWF, WAS, WASF1, WASF2, WEE1, WFDC2, WIF1, WNK1, WNT1, WNT10B, WNT11, WNT2, WNT3, WNT3A, WNT5A, WNT5B, WRN, WT1, WTIP, WWOX, WWTR1, XBP1,
XDH, XIAP, XPC, XPO1, XPO5, XRCC1, YAP1, YBX1, YES1, YWHAB, YWHAQ, YWHAZ, YY1, ZAP70, ZBTB1, ZBTB7A, ZIC1, ZMYM2, ZNF217, ZNF322, ZNF383, ZNF436, ZNHIT1, ZW10
